Organism: Homo sapiens
Source: miEAA, miRWalk Organs mature

microRNAs (1):
- hsa-miR-9-5p

microRNA set: Knee
